GcsR iModulon
Pseudomonas putida KT2440, iModulonDB, dataset precise321

Regulator: GcsR
Function: Glycine metabolism
Category: Amino acid
Overlap with the known regulon: precision 100%, recall 100%
Method: independent component analysis of an RNA expression compendium
Expression variance explained: 0.73%

Member genes:
- gcvT-I (PP_0986): aminomethyltransferase [Amino acid transport and metabolism]
- tdcG-II (PP_0987): L-serine dehydratase [Amino acid transport and metabolism]
- gcvP-I (PP_0988): glycine dehydrogenase [Amino acid transport and metabolism]
- gcvH-I (PP_0989): glycine cleavage system H protein 1 [Amino acid transport and metabolism]
